# ML163

Organism: Homo sapiens
Source: Probes & Drugs

Targets (9):
- NPC1 (NPC intracellular cholesterol transporter 1): biochemical pActivity 5.5
- FTL (ferritin light chain): biochemical pActivity 4.55
- SENP7 (SUMO specific peptidase 7): biochemical pActivity 5.26
- SENP6 (SUMO specific peptidase 6): biochemical pActivity 5.0
- HSF1 (heat shock transcription factor 1): cellular pActivity 4.38
- CASP3 (caspase 3): biochemical pActivity 4.73
- MAPT (microtubule associated protein tau): biochemical pActivity 4.68
- RAB9A (RAB9A, member RAS oncogene family): biochemical pActivity 5.2
- SMN1 (survival of motor neuron 1, telomeric): biochemical pActivity 4.45
